Disease: uterus interstitial leiomyoma
Species: Rattus norvegicus
Database: Rat Genome Database disease ontology annotations
Description: An uterine fibroid that is located within the myometrium.
Identifier: DOID:13955
Synonyms: intramural leiomyoma of uterus
Parent terms: is a uterine fibroid
Evidence codes: ISO sequence orthology

Genes annotated directly (1):
- Bcl2l1 (Bcl2-like 1): ISO PMID:16962107
